Organism: Homo sapiens
Source: ChEA3 tissue library, osteoblast
Content: genes co-expressed with the factor in samples of this tissue

Co-expressed genes (300):
MGA, BIRC6, TMX2P1, KDM5A, ZBED6, RLIM, HERC1, NBAS, SLC4A7, STXBP5, CEP350, HAPSTR1, RNF169, ERCC6L2, PTPN14, PCDHGB9P, ZNF587B, DMXL2, ATG2B, ALMS1, UBR5, SLC39A9, ZNF805, RICTOR, TULP4,
CCDC7, ZSCAN20, RREB1, VCPIP1, FNIP1, WDR7, DNM1P47, SLC30A7, TMEM33, ZNF221, ATL3, GDAP2, SBNO1, VPS13C, SLC16A7, ZBTB41, AC000367.1, USP32, USP9X, OR7E13P, SMG1P3, MIB1, INSIG1, KIAA0825, DSE,
FRRS1, ABCC4, FOXP1, PSMD10P1, BLID, MYO9A, DENND4C, GAN, HDLBP, KLHL11, ZXDA, RP11-124L9.1, SATB2, VPS13D, BRWD1, HECTD1, RALGAPA1P1, HSPD1P11, DYNC2H1, RGPD8, POMK, HLA-DPB2, SETX, CSNK1A1, ZNF845,
MARK2P8, PELI2, DNAJC13, RP11-1264N5.1, OR7E2P, SMG1P4, UHRF2P1, SNRPGP18, SMG1P1, LIFR, KPNA6, LRRC37A15P, KLHL8, INSR, ANKRD36C, ZNF236, GPR22, RP11-307N16.6, DSEL, RO60, USP24, VNN3P, CADPS2, ZNF490, AC016549.1,
KCNJ13, USP34, ARFGEF1, RTL1, RP11-5N19.3, RASAL2, SNX2P2, ZNF460, ASAH2B, RP11-176H8.1, RP11-454F8.2, ZNF644, RBM15, APOBEC4, ERBIN, ILF2P1, RPL18P10, RANBP2, SKIC3, ARFGEF2, CATSPERT, RP11-410C4.2, HLA-Z, RP4-777G9.1, FAM204CP,
RP11-81B10.2, TNRC6B, ASCC3, TAS2R9, ELOBP4, HSBP1P1, TRIM17, ACOX1, GPATCH2, H4C4, CTD-2008O4.1, SHOC1, RAB37, KMT2C, FAM151B, RPS16P5, TRPS1, RP11-272L13.2, CHCHD4P5, RP11-277I20.2, CCDC171, N4BP2, GUSBP9, AC092881.1, ZBTB20,
MSL2, STON2, RP11-272L13.4, RP11-666A8.11, RPL36AP48, INO80D, TMEM14EP, SPATA31G1, AC004945.1, RP11-3K24.3, HIPK3, ZNF813, NFU1P2, TAS2R30, SUMO2P14, GCSAML, NEK10, UTRN, TRAPPC2P2, ZNF652, CFL1P3, PIAS2, DUTP7, PRR13P1, RP11-484L7.2,
LMTK2, TENM4, COP1, RP11-8L18.3, RP13-461N9.2, PHB1P2, TAS2R13, H2AC20, TET2, ZNF484, KRT8P46, TTC3, RP11-613M10.8, H4C2, KRT8P44, RP11-21M7.2, RP11-144O23.22, SLC25A47P1, CTC-527H23.1, ANKRD44, AC005086.3, MTRNR2L10, RPS3AP42, HNRNPA1P68, AP000857.2,
PYGO1, AP004290.1, RP11-532F6.2, BLTP1, RP11-453N18.1, RPL9P16, ZYG11B, RP11-420B22.2, RP11-631M6.3, DOCK1, RPL17P17, TXLNA, ATAD2B, DAOA, APLF, B3GAT1, RP11-397P13.6, OR3D1P, RPS26P5, KLF12, RP1-102G20.4, KRT18P60, AC083875.2, TRPM7, H2AC21,
DIAPH2, BMP2K, TRAJ5, H4C5, RIMBP3C, RC3H1, CTB-159G17.4, OSBPL8, RSU1P3, OMG, BTBD18, UBE4B, ZNF782, MRPL37P1, SENP5, CAMK2D, USF3, AC074375.1, SLFN5, RP11-351O1.4, CLDN20, DENND1B, MAPK9, SRMP2, LARP4P,
H2AC15, RP5-916O11.3, RP11-201O14.1, CHD9, RP11-393I2.2, RP3-453I5.2, ZZEF1, CTB-20D2.1, RP11-170N16.2, KCND2, KRT18P31, RP11-428G5.7, PCNAP1, AL358113.1, FOXN2, PAFAH1B2, ARHGAP12, H2AC7, MTRNR2L1, H2AC4, REST, AC093084.1, PLCG2, PRDM5, RP11-768G7.1,
ASH1L, PCDH18, AP004289.2, RP3-509L4.3, AC007327.6, EIF4E2P1, BMS1P22, TBL1XR1, TNPO1P1, AC004076.9, RP11-43D4.2, TECRL, RELL1, NDUFA9P1, RP4-728D4.3, LRBA, ZNF442, AC096949.1, MED13, RP11-208G20.3, RP11-329J18.4, COX6CP15, RP11-673D15.7, GPR137C, MLH3

Transcription factor: ZNF407 (zinc finger protein 407)
